# inner mitochondrial membrane protein complex

Organism: Canis lupus familiaris
Source: Gene Ontology annotations
Aspect: cellular component
Evidence codes: IEA electronic annotation

Any protein complex that is part of the inner mitochondrial membrane.

Genes annotated directly (1):
- DNAJC19 (DnaJ heat shock protein family (Hsp40) member C19): part of, IEA

Further genes annotated to more specific terms (51):
- A0A8I3MH63
- A0A8I3MKK5
- A0A8I3MN19
- A0A8I3MVR8
- A0A8I3N3U1
- A0A8I3NES4
- A0A8I3NRQ5
- A0A8I3NVB2
- A0A8I3P345
- A0A8I3PWE7
- A0A8I3QF72
- A0A8I3RX57
- A0A8I3SCM9
- AFG3L2 (AFG3 like matrix AAA peptidase subunit 2)
- AGK (acylglycerol kinase)
- APOOL (apolipoprotein O like)
- CHCHD3 (coiled-coil-helix-coiled-coil-helix domain containing 3)
- DNAJC11 (DnaJ heat shock protein family (Hsp40) member C11)
- DNAJC15 (DnaJ heat shock protein family (Hsp40) member C15)
- ECSIT (ECSIT signaling integrator)
- GRPEL1 (GrpE like 1, mitochondrial)
- IMMP1L (inner mitochondrial membrane peptidase subunit 1)
- IMMP2L (inner mitochondrial membrane peptidase subunit 2)
- IMMT (inner membrane mitochondrial protein)
- LOC102152446 (coronin-7)
- LOC102152929 (MICOS complex subunit MIC26-like)
- LOC119870656 (MICOS complex subunit MIC26)
- MCU (mitochondrial calcium uniporter)
- MCUB (mitochondrial calcium uniporter dominant negative subunit beta)
- MICOS10 (mitochondrial contact site and cristae organizing system subunit 10)
- MICOS13 (mitochondrial contact site and cristae organizing system subunit 13)
- MICU1 (mitochondrial calcium uptake 1)
- MICU2 (mitochondrial calcium uptake 2)
- MICU3 (mitochondrial calcium uptake family member 3)
- NDUFAF1 (NADH:ubiquinone oxidoreductase complex assembly factor 1)
- PDSS1 (decaprenyl diphosphate synthase subunit 1)
- PHB1 (prohibitin 1)
- PLXNA1 (plexin A1)
- ROMO1 (reactive oxygen species modulator 1)
- SMDT1 (single-pass membrane protein with aspartate rich tail 1)
- SPG7 (SPG7 matrix AAA peptidase subunit, paraplegin)
- TIMM10 (translocase of inner mitochondrial membrane 10)
- TIMM10B (translocase of inner mitochondrial membrane 10B)
- TIMM17A (translocase of inner mitochondrial membrane 17A)
- TIMM21 (translocase of inner mitochondrial membrane 21)
- TIMM22 (translocase of inner mitochondrial membrane 22)
- TIMM23 (translocase of inner mitochondrial membrane 23)
- TIMM29 (translocase of inner mitochondrial membrane 29)
- TIMM44 (translocase of inner mitochondrial membrane 44)
- TIMM50 (translocase of inner mitochondrial membrane 50)
- TIMM9 (translocase of inner mitochondrial membrane 9)

Identifier: GO:0098800
Parent terms: is a membrane protein complex; is a mitochondrial protein-containing complex; part of mitochondrial inner membrane
Child terms with annotated genes: PAM complex, Tim23 associated import motor (6); TIM23 mitochondrial import inner membrane translocase complex (13); m-AAA complex (2); heterotetrameric polyprenyl diphosphate synthase complex (1); mitochondrial prohibitin complex (1); mitochondrial inner membrane peptidase complex (4); TIM22 mitochondrial import inner membrane insertion complex (6); MICOS complex (16); MIB complex (1); mitochondrial complex I intermediate assembly complex (2); uniplex complex (6)
